GO term: muscle cell development
Species: Xenopus tropicalis
Database: Gene Ontology annotations
Description: The process whose specific outcome is the progression of a muscle cell over time, from its formation to the mature structure. Muscle cell development does not include the steps involved in committing an unspecified cell to the muscle cell fate.
Identifier: GO:0055001
Synonyms: muscle fiber development; muscle fibre development; myofiber development; myofibre development
Parent terms: is a cell development; part of muscle cell differentiation
Child terms with annotated genes: T-tubule organization (4); striated muscle cell development (44)
Aspect: biological process
Evidence codes: IBA biological aspect of ancestor

Genes annotated directly: involved in, IBA (5):
- actn2 (actinin alpha 2)
- actn1 (actinin alpha 1)
- dmd.3 (LOC105946662)
- actn4 (actinin alpha 4)
- actn3 (actinin alpha 3)

Further genes annotated to more specific terms (47):
myom3, itgb1, ttn, nrap, tnnt1, tmod3, klhl40, myom1, nebl, acta1, tmod2, mylk3, snx25, csrp2, LOC100487361, csrp1, lmod2, selenon, mybpc1, myl9, myorg, ctnnd1, LOC105948415, csrp3, tmem182,
flii, dysfl, hmcn1, alpk3, obscn, speg, mybpc3, lmod3, mybph, myom2, dysf, myof, nrg1, tnnt2, pgm5, tnnt3, neurl2, krt8, XB5889096, mybpc2, tcap, fhod3
